Organism: Sus scrofa
Source: Gene Ontology annotations
Aspect: molecular function
Evidence codes: IEA electronic annotation

Genes annotated directly (2):
- ST6GALNAC4 (ST6 N-acetylgalactosaminide alpha-2,6-sialyltransferase 4): enables, IEA
- ST6GALNAC3 (ST6 N-acetylgalactosaminide alpha-2,6-sialyltransferase 3): enables, IEA

GO term: alpha-N-acetylneuraminyl-2,3-beta-galactosyl-1,3-N-acetyl-galactosaminide 6-alpha-sialyltransferase activity
Catalysis of the reaction: alpha-N-acetylneuraminyl-(2->3)-beta-D-galactosyl-(1->3)-N-acetyl-D-galactosaminyl-R + CMP-N-acetyl-beta-neuraminate = alpha-N-acetylneuraminyl-(2->3)-beta-D-galactosyl-(1->3)-[N-acetyl-alpha-neuraminyl-(2->6)]-N-acetyl-D-galactosaminyl-R + CMP.
Identifier: GO:0047290
Synonyms: (alpha-N-acetylneuraminyl-2,3-beta-galactosyl-1,3)-N-acetylgalactosaminide alpha-2,6-sialyltransferase activity
Parent terms: is a sialyltransferase activity
